RMDN3 (Homo sapiens): relations recorded in MSigDB transcription factor motif sets

RMDN3 has its expression controlled by GATA1; HLF; HNF4A; IRF1.